# regulation of hematopoietic stem cell migration (GO:2000471)

Organism: Danio rerio
Source: FishEnrichr library GO Biological Process GeneRIF Predicted zscore
Set type: genes predicted for the term from their co-expression with genes already linked to it

Genes (79):
- acvrl1 (activin A receptor like type 1)
- ahr2 (aryl hydrocarbon receptor 2)
- ak2 (adenylate kinase 2)
- aldh1a2 (aldehyde dehydrogenase 1 family, member A2)
- blvrb (biliverdin reductase B)
- cap1 (cyclase associated actin cytoskeleton regulatory protein 1)
- cbfb (core-binding factor subunit beta)
- cd180 (CD180 molecule)
- cebpa (CCAAT enhancer binding protein alpha)
- cfl1l (cofilin 1 (non-muscle), like)
- clu (clusterin)
- creb3l2 (cAMP responsive element binding protein 3 like 2)
- ctsba (cathepsin Ba)
- ctsk (cathepsin K)
- cxcl18b (chemokine (C-X-C motif) ligand 18b)
- cxcl8a (C-X-C motif chemokine ligand 8a)
- cxcl8b.1 (C-X-C motif chemokine ligand 8b, tandem duplicate 1)
- e2f1 (E2F transcription factor 1)
- ehd1b (EH domain containing 1b)
- fam53b (family with sequence similarity 53 member B)
- flna (filamin A, alpha (actin binding protein 280))
- fn1a (fibronectin 1a)
- fzd2 (frizzled class receptor 2)
- gadd45aa (growth arrest and DNA damage inducible alpha a)
- gadd45ab (growth arrest and DNA damage inducible alpha b)
- grna (granulin a)
- hbaa1 (hemoglobin, alpha adult 1)
- hmox1a (heme oxygenase 1a)
- ifi30a (IFI30 lysosomal thiol reductase a)
- igf2b (insulin like growth factor 2b)
- il1b (interleukin 1, beta)
- il4r.1 (interleukin 4 receptor, tandem duplicate 1)
- il6 (interleukin 6 (interferon, beta 2))
- kdm7aa (lysine demethylase 7A a)
- krt8 (keratin 8)
- lpp (LIM domain containing preferred translocation partner in lipoma)
- lum (lumican)
- lyn (LYN proto-oncogene, Src family tyrosine kinase)
- m6pr (mannose-6-phosphate receptor (cation dependent))
- mafba (MAF bZIP transcription factor Ba)
- mmp13a.1 (matrix metallopeptidase 13a, tandem duplicate 1)
- mmp14a (matrix metallopeptidase 14a (membrane-inserted))
- mmp14b (matrix metallopeptidase 14b (membrane-inserted))
- mpx (myeloid-specific peroxidase)
- msna (moesin a)
- myb (MYB proto-oncogene, transcription factor)
- myh9a (myosin, heavy chain 9a, non-muscle)
- myo1cb (myosin Ic, paralog b)
- nfkb1 (nuclear factor of kappa light polypeptide gene enhancer in B-cells 1)
- optn (optineurin)
- pak2a (p21 protein (Cdc42/Rac)-activated kinase 2a)
- pdgfrb (platelet-derived growth factor receptor, beta polypeptide)
- piezo1 (piezo type mechanosensitive ion channel component 1 (Er blood group))
- pitpnaa (phosphatidylinositol transfer protein, alpha a)
- pmaip1 (phorbol-12-myristate-13-acetate-induced protein 1)
- ptbp1a (polypyrimidine tract binding protein 1a)
- rab8a (RAB8A, member RAS oncogene family)
- ren (renin)
- rgs2 (regulator of G protein signaling 2)
- rnf213a (ring finger protein 213a)
- sdc4 (syndecan 4)
- slc26a6l1 (solute carrier family 26 member 6, like 1)
- slc4a2a (solute carrier family 4 member 2a)
- slc5a12 (solute carrier family 5 member 12)
- slc7a7 (solute carrier family 7 member 7)
- snx5 (sorting nexin 5)
- spi1b (Spi-1 proto-oncogene b)
- tgfb1b (transforming growth factor, beta 1b)
- tlr5a (toll-like receptor 5a)
- tlr5b (toll-like receptor 5b)
- tnfa (tumor necrosis factor a (TNF superfamily, member 2))
- tnfb (tumor necrosis factor b (TNF superfamily, member 2))
- tnfrsf1a (tumor necrosis factor receptor superfamily, member 1a)
- tp53bp2a (tumor protein p53 binding protein, 2a)
- tpcn2 (two pore segment channel 2)
- trpv1 (transient receptor potential cation channel, subfamily V, member 1)
- tspan36 (tetraspanin 36)
- vclb (vinculin b)
- wls (Wnt ligand secretion mediator)
